GO term: cysteine-type peptidase activity
Species: Saccharomyces cerevisiae S288C
Database: Gene Ontology annotations
Description: Catalysis of the hydrolysis of peptide bonds in a polypeptide chain by a mechanism in which the sulfhydryl group of a cysteine residue at the active center acts as a nucleophile.
Identifier: GO:0008234
Parent terms: is a peptidase activity
Child terms with annotated genes: cysteine-type endopeptidase activity (7); cysteine-type deubiquitinase activity (23); deSUMOylase activity (2); cysteine-type exopeptidase activity (3)
Aspect: molecular function
Evidence codes: IBA biological aspect of ancestor; IDA direct assay; IEA electronic annotation

Genes annotated directly (4):
- ULP2 (SUMO protease ULP2): enables, IDA PMID:10713161; IEA
- LAP3 (bleomycin hydrolase): enables, IDA PMID:8063738; IBA
- ULP1 (SUMO protease ULP1): enables, IDA PMID:10094048; IEA
- ATG4 (cysteine protease ATG4): enables, IEA

Further genes annotated to more specific terms (27):
- DOA4 (ubiquitin-specific protease DOA4)
- ESP1 (separase)
- GPI8 (GPI-anchor transamidase)
- MCA1 (Ca(2+)-dependent cysteine protease MCA1)
- MIY2 (ubiquitinyl hydrolase 1)
- MIY3 (Miy3p)
- OTU1 (ubiquitin-specific protease OTU1)
- OTU2 (deubiquitinase OTU2)
- RIM13 (Rim13p)
- RPN11 (proteasome regulatory particle lid subunit RPN11)
- SAD1 (mRNA splicing protein SAD1)
- UBP1 (ubiquitin-specific protease UBP1)
- UBP10 (ubiquitin-specific protease UBP10)
- UBP11 (ubiquitin-specific protease UBP11)
- UBP12 (putative ubiquitin-specific protease UBP12)
- UBP13 (ubiquitin-specific protease UBP13)
- UBP14 (ubiquitin-specific protease UBP14)
- UBP15 (ubiquitin-specific protease UBP15)
- UBP16 (putative ubiquitin-specific protease UBP16)
- UBP2 (ubiquitin-specific protease UBP2)
- UBP3 (mRNA-binding ubiquitin-specific protease UBP3)
- UBP5 (putative ubiquitin-specific protease UBP5)
- UBP6 (ubiquitin-specific protease UBP6)
- UBP7 (ubiquitin-specific protease UBP7)
- UBP8 (ubiquitin-specific protease UBP8)
- UBP9 (putative ubiquitin-specific protease UBP9)
- YUH1 (ubiquitin-specific protease YUH1)
